Organism: Mus musculus
Source: CellMarker 2.0
Tissue: Femur bone
Condition: normal

Marker genes (1):
- Acp5 (acid phosphatase 5, tartrate resistant): reported as TRAP; experiment (PMID 33637693)

Cell type: Osteoclast, Femur bone
Cell Ontology: CL:0000092
Papers: Nrf2 epigenetic derepression induced by running exercise protects against osteoporosis. Bone research 2021 (PMID 33637693)
